Organism: Homo sapiens
Source: Enrichr library Rare Diseases AutoRIF Gene Lists
Set type: genes associated with a disease
Resource: https://amp.pharm.mssm.edu/geneshot/

Genes (18):
- AFF3 (ALF transcription elongation factor 3)
- CD99 (CD99 molecule (Xg blood group))
- CDKAL1 (CDKAL1 threonylcarbamoyladenosine tRNA methylthiotransferase)
- CRLF2 (cytokine receptor like factor 2)
- E2F3 (E2F transcription factor 3)
- EVX2 (even-skipped homeobox 2)
- FGFR3 (fibroblast growth factor receptor 3)
- HOXD13 (homeobox D13)
- ID4 (inhibitor of DNA binding 4)
- LSS (lanosterol synthase)
- MBOAT1 (membrane bound glycerophospholipid O-acyltransferase 1)
- MDK (midkine)
- MTX2 (metaxin 2)
- PTER (phosphotriesterase related)
- SHOX (SHOX homeobox)
- SOX11 (SRY-box transcription factor 11)
- SOX4 (SRY-box transcription factor 4)
- WNT7A (Wnt family member 7A)

Gene set: Ulna and fibula hypoplasia of
